Gene list: PMC4468438 F1
Species: Homo sapiens
Database: Enrichr library PFOCR Pathways 2023
Study: PMC4468438
Set type: genes read from a pathway figure of a published paper
Resource: https://pfocr.wikipathways.org/

Genes (13):
- CYP3A16
- CYP3A11
- CYP3A41A
- CYP2C19 (cytochrome P450 family 2 subfamily C member 19)
- CYP2B10
- CYP3A4 (cytochrome P450 family 3 subfamily A member 4)
- CYP3A44
- CYP2B6 (cytochrome P450 family 2 subfamily B member 6)
- CYP2C66
- CYP2C9 (cytochrome P450 family 2 subfamily C member 9)
- CYP3A41B
- CYP3A5 (cytochrome P450 family 3 subfamily A member 5)
- CYP2C65
